7S RNA binding
Canis lupus familiaris, Gene Ontology annotations

Binding to a 7S RNA, the RNA component of the signal recognition particle (SRP).

Identifier: GO:0008312
Parent terms: is a RNA binding
Aspect: molecular function
Evidence codes: IBA biological aspect of ancestor; IEA electronic annotation; ISS sequence or structural similarity

Genes annotated directly (4):
- A0A8I3Q8C5: enables, IEA; IBA
- SRP19 (signal recognition particle 19): enables, IEA; IBA
- SRP54 (signal recognition particle 54): enables, IEA; ISS; IBA
- SRP72 (signal recognition particle 72): enables, IEA; IBA

Genes annotated directly: enables, IEA (9):
A0A8I3NW09 A0A8I3NZ58 A0A8I3PB37 A0A8I3RQW3 LOC102151683 LOC102155595 SRP14 SRP68 SRP9
